Disease: distal arthrogryposis type 1C
Species: Xenopus tropicalis
Database: Alliance of Genome Resources disease annotations
Description: A distal arthrogryposis type 1 characterized by congenital contractures, scoliosis, and short stature that has material basis in heterozygous or homozygous mutation in the MYLPF gene on chromosome 16p11.2.
Identifier: DOID:0112190
Synonyms: DA1C
Parent terms: is a autosomal genetic disease; is a distal arthrogryposis type 1
Evidence codes: IEA electronic annotation

Associated genes (1):
- myl11 (myosin light chain 11): implicated via orthology, IEA based on MYL11 (Hsa)
